# Response to elevated platelet cytosolic Ca2+

Organism: Rattus norvegicus
Source: Reactome, Enrichment Map gene sets
Note: members projected from human orthologs

Genes (123):
- A1bg (alpha-1-B glycoprotein)
- A2m (alpha-2-macroglobulin)
- Abcc4 (ATP binding cassette subfamily C member 4)
- Actg1 (actin, gamma 1)
- Actn1 (actinin, alpha 1)
- Actn2 (actinin alpha 2)
- Actn4 (actinin alpha 4)
- Ahsg (alpha-2-HS-glycoprotein)
- Alb (albumin)
- Aldoa (aldolase, fructose-bisphosphate A)
- Anxa5 (annexin A5)
- Aplp2 (amyloid beta precursor like protein 2)
- Apoa1 (apolipoprotein A1)
- Apoh (apolipoprotein H)
- Apool (apolipoprotein O-like)
- App (amyloid beta precursor protein)
- Brpf3 (bromodomain and PHD finger containing, 3)
- Calm3 (calmodulin 3)
- Cd109 (CD109 molecule)
- Cd36 (CD36 molecule)
- Cd63 (Cd63 molecule)
- Cd9 (CD9 molecule)
- Cdc37l1 (cell division cycle 37-like 1)
- Cfd (complement factor D)
- Chid1 (chitinase domain containing 1)
- Clec3b (C-type lectin domain family 3, member B)
- Clu (clusterin)
- Ctsw (cathepsin W)
- Cyb5r1 (cytochrome b5 reductase 1)
- Cyrib (CYFIP related Rac1 interactor B)
- Ecm1 (extracellular matrix protein 1)
- Egf (epidermal growth factor)
- Endod1 (endonuclease domain containing 1)
- F13a1 (coagulation factor XIII A1 chain)
- F8 (coagulation factor VIII)
- Fam3c (FAM3 metabolism regulating signaling molecule C)
- Fermt3 (FERM domain containing kindlin 3)
- Fga (fibrinogen alpha chain)
- Fgb (fibrinogen beta chain)
- Fgg (fibrinogen gamma chain)
- Flna (filamin A)
- Fn1 (fibronectin 1)
- Gas6 (growth arrest specific 6)
- Gtpbp2 (GTP binding protein 2)
- Habp4 (hyaluronan binding protein 4)
- Hgf (hepatocyte growth factor)
- Hrg (histidine-rich glycoprotein)
- Igf1 (insulin-like growth factor 1)
- Igf2 (insulin-like growth factor 2)
- Islr (immunoglobulin superfamily containing leucine-rich repeat)
- Itga2b (integrin subunit alpha 2b)
- Itgb3 (integrin subunit beta 3)
- Itih3 (inter-alpha trypsin inhibitor, heavy chain 3)
- Itih4 (inter-alpha-trypsin inhibitor heavy chain 4)
- Kng1 (kininogen 1)
- Lamp2 (lysosome associated membrane protein 2)
- Lefty1 (left right determination factor 1)
- Lefty2 (Left-right determination factor 2)
- Lgals3bp (galectin 3 binding protein)
- Lhfpl2 (LHFPL tetraspan subfamily member 2)
- Ly6g6f (lymphocyte antigen 6 family member G6F)
- Maged2 (MAGE family member D2)
- Manf (mesencephalic astrocyte-derived neurotrophic factor)
- Mmrn1 (multimerin 1)
- Nhlrc2 (NHL repeat containing 2)
- Ola1 (Obg-like ATPase 1)
- Orm1 (orosomucoid 1)
- Pcdh7 (protocadherin 7)
- Pcyox1l (prenylcysteine oxidase 1 like)
- Pdgfa (platelet derived growth factor subunit A)
- Pdgfb (platelet derived growth factor subunit B)
- Pecam1 (platelet and endothelial cell adhesion molecule 1)
- Pf4 (platelet factor 4)
- Phactr2 (phosphatase and actin regulator 2)
- Plek (pleckstrin)
- Plg (plasminogen)
- Ppbp (pro-platelet basic protein)
- Prkca (protein kinase C, alpha)
- Prkcb (protein kinase C, beta)
- Prkcg (protein kinase C, gamma)
- Pros1 (protein S)
- Psap (prosaposin)
- Qsox1 (quiescin sulfhydryl oxidase 1)
- Rab27b (RAB27B, member RAS oncogene family)
- Rarres2 (retinoic acid receptor responder 2)
- Sccpdh (saccharopine dehydrogenase (putative))
- Scg3 (secretogranin III)
- Selenop (selenoprotein P)
- Selp (selectin P)
- Serpina1 (serpin family A member 1)
- Serpina4 (serpin family A member 4)
- Serpine1 (serpin family E member 1)
- Serpinf2 (serpin family F member 2)
- Serping1 (serpin family G member 1)
- Sod1 (superoxide dismutase 1)
- Sparc (secreted protein acidic and cysteine rich)
- Spp2 (secreted phosphoprotein 2)
- Srgn (serglycin)
- Stx4 (syntaxin 4)
- Stxbp2 (syntaxin binding protein 2)
- Stxbp3 (syntaxin binding protein 3)
- Sytl4 (synaptotagmin-like 4)
- Tagln2 (transgelin 2)
- Tex264 (testis expressed 264, ER-phagy receptor)
- Tf (transferrin)
- Tgfb1 (transforming growth factor, beta 1)
- Tgfb2 (transforming growth factor, beta 2)
- Tgfb3 (transforming growth factor, beta 3)
- Thbs1 (thrombospondin 1)
- Timp1 (TIMP metallopeptidase inhibitor 1)
- Timp3 (TIMP metallopeptidase inhibitor 3)
- Tln1 (talin 1)
- Tmsb4x (thymosin beta 4, X-linked)
- Tmx3 (thioredoxin-related transmembrane protein 3)
- Tor4a (torsin family 4, member A)
- Tuba4a (tubulin, alpha 4A)
- Vcl (vinculin)
- Vegfa (vascular endothelial growth factor A)
- Vegfb (vascular endothelial growth factor B)
- Vegfc (vascular endothelial growth factor C)
- Vegfd (vascular endothelial growth factor D)
- Vti1b (vesicle transport through interaction with t-SNAREs 1B)
- Wdr1 (WD repeat domain 1)

Identifier: 10184337
